# TG(16:0/24:1(15Z)/20:4(8Z,11Z,14Z,17Z))

Organism: Homo sapiens
Source: Harmonizome dataset HMDB Metabolites of Enzymes
Set type: metabolite
Association: protein-metabolite associations by manual literature curation
Measurement: association by literature curation

Genes (34):
PNLIP, CETP, APOE, APOB, LIPG, DGAT2, LIPE, PNPLA3, P4HB, LIPC, DGAT1, APOC3, CD36, CPT1B, LIPF, MGLL, PNLIPRP1, CES1, MOGAT2, SLC27A1, MOGAT3, CEL, APOA1, MTTP, PNLIPRP2,
CPT2, LPL, LIPA, CPT1A, PNPLA4, APOA4, PLB1, APOA5, MOGAT1

Link: http://www.hmdb.ca/metabolites/HMDB44244
